# metanephric adenoma

Organism: Homo sapiens
Source: Harmonizome dataset DISEASES Text-mining Gene-Disease Association Evidence Scores
Set type: disease
Association: gene-disease associations from automated text-mining of biomedical literature
Measurement: association by text-mining

Genes (27):
B3GAT1, KRT7, WT1, AMACR, NCAM1, SRMS, TFE3, KANK1, TAS1R1, PAX2, MAF, BRAF, PRCC, TFEB, SS18, LATS1, CD82, CALD1, PAX8, VIM, MYOG, MIB1, CA9, CD24, MYOD1,
KRT8, KRT5
